Carbaryl
Homo sapiens, Harmonizome dataset CTD Gene-Chemical Interactions

Link: http://ctdbase.org/detail.go?type=chem&acc=D012721
Set type: chemical
Association: gene-chemical associations by manual literature curation
Measurement: association by literature curation

Genes (30):
ACHE, AGXT, AHR, AR, BCHE, CHRNA3, CHRNA4, CHRNB2, CHRNB4, CYP1A1, CYP1A2, CYP2B6, CYP2E1, ESR1, ESR2, FSHB, IFNB1, IGH, IL2, KYAT1, NEFH, NFKB1, NOS2, PDXK, PGR,
PNPLA6, RELA, TDO2, THRB, TPO
